GO term: (R)-2-hydroxyglutarate dehydrogenase activity
Species: Mus musculus
Database: Gene Ontology annotations
Description: Catalysis of the reaction: (R)-2-hydroxyglutarate + acceptor = 2-oxoglutarate + reduced acceptor.
Identifier: GO:0051990
Synonyms: D-2-hydroxyglutarate dehydrogenase activity
Parent terms: is a oxidoreductase activity, acting on CH-OH group of donors
Aspect: molecular function
Evidence codes: IEA electronic annotation; IMP mutant phenotype; ISO sequence orthology; ISS sequence or structural similarity

Genes annotated directly (1):
- D2hgdh (D-2-hydroxyglutarate dehydrogenase): enables, IMP (part of biosynthetic process) PMID:36724076; IEA; ISS; ISO; 1 more
